Organism: Homo sapiens
Source: Alliance of Genome Resources disease annotations
Evidence codes: IAGP association of genotype and phenotype; IEA electronic annotation

Associated genes (1):
- TUBB4B (tubulin beta 4B class IVb): implicated via orthology, IEA based on Tubb4b (Mmu) | implicated, IAGP

Disease: Leber congenital amaurosis with early-onset deafness
A sensory system disease characterized by early-onset and severe photoreceptor and cochlear cell loss that has material basis in heterozygous mutation in the TUBB4B gene on chromosome 9q34.3.
Identifier: DOID:0112240
Synonyms: LCAEOD; TUBB4B-related condition; TUBB4B-RELATED DISORDERS
Parent terms: is a autosomal dominant disease; is a Leber congenital amaurosis
